Organism: Homo sapiens
Source: miEAA, NPInter mature

microRNAs (1):
- hsa-miR-138-2-3p

microRNA set: PAQR5
